Organism: Homo sapiens
Source: Enrichr library Rummagene kinases
Set type: gene sets mined from supplementary tables of open-access papers
Resource: https://rummagene.com/

Genes (10):
- AKT3 (AKT serine/threonine kinase 3)
- ECT2 (epithelial cell transforming 2)
- ETV4 (ETS variant transcription factor 4)
- FUS (FUS DNA/RNA binding protein)
- HRAS (HRas proto-oncogene, GTPase)
- KIT (KIT proto-oncogene, receptor tyrosine kinase)
- KRAS (KRas proto-oncogene, GTPase)
- MET (MET proto-oncogene, receptor tyrosine kinase)
- MFNG (MFNG O-fucosylpeptide 3-beta-N-acetylglucosaminyltransferase)
- MYB (MYB proto-oncogene, transcription factor)

Gene list: PMC5080556-mmc1.docx-1-ERBB4 ERBB4
Study: PMC5080556
